LINC00583
Homo sapiens, Enrichr library lncHUB lncRNA Co-Expression

Set type: genes whose expression correlates most with the named gene across public RNA-seq samples
Resource: https://amp.pharm.mssm.edu/lnchub/

Genes (100):
PCDH18, TBX19, MFGE8, RSU1, VSTM5, ROPN1, PSME4, HEBP2, BARX2, OSR1, RASD2, HAPLN3, TIGD2, IFNA10, CD300LG, FOXC1, VGLL1, CX3CL1, SLC5A6, SDR42E1, ELF5, TFAP2C, GASK1A, KLK5, IRX1,
OXTR, SOCS5, PTCHD1, RAD51B, DTNB, TSPYL5, PAPSS1, TANK, MTMR12, PADI2, GDI2, SHOX, ROPN1B, UAP1, SLC35F3, ACTR3B, ART3, NFIB, EPHB3, QRICH2, HRCT1, PLAA, SIX3, AKNAD1, MAML2,
LHX6, SAV1, SYNM, POLR1E, CHMP4C, FBXO32, TGFBR3, MGP, KCNMB3, EHF, MYO15A, C12orf60, ACSL3, POU4F3, FZD7, PIK3CA, ZNF521, SFRP1, ETV3L, SERTAD4, TCF7L1, KCNN4, IL22RA2, C2CD4D, AARD,
CLEC4F, GRHL1, TSHZ2, ILF2, WDR3, PTPRK, COBL, PTPN14, TIFA, GABRP, ALX4, FIGLA, BPI, CSN3, NHLH1, TLR5, GTPBP4, USP1, CCER2, LGR6, CCL28, NNAT, RAD21, VTCN1, EN1
